GO term: ribonuclease H2 complex
Species: Pseudomonas aeruginosa PAO1
Database: Gene Ontology annotations
Description: A protein complex that possesses ribonuclease H activity, in which the catalytic subunit is a member of the RNase H2 (or HII) class. For example, in Saccharomyces the complex contains Rnh201p, Rnh202p and Rnh203p.
Identifier: GO:0032299
Synonyms: RNase H2 complex
Parent terms: is a intracellular protein-containing complex; is a catalytic complex
Aspect: cellular component
Evidence codes: IBA biological aspect of ancestor

Genes annotated directly (1):
- rnhB (ribonuclease HII): part of, IBA
